Organism: Homo sapiens
Source: GenCC gene-disease validity submissions

Genes (1):
- NLRP5 (NLR family pyrin domain containing 5): strong (autosomal recessive, Labcorp Genetics (formerly Invitae)) PMID:11062459 PMID:26585895; strong (autosomal recessive, PanelApp Australia) PMID:26323243 PMID:30877238

Disease: oocyte/zygote/embryo maturation arrest 19
Identifier: MONDO:0957231
